Organism: Homo sapiens
Source: Enrichr library Rare Diseases AutoRIF ARCHS4 Predictions
Set type: genes associated with a disease
Resource: https://amp.pharm.mssm.edu/geneshot/

Genes (200):
ABCA2, ABHD8, ABR, AC255361.1, ACAP3, ACO2, ADAM11, ADCY5, ADD1, ADGRB2, AGAP3, APP, ARF3, ARHGAP35, ARHGEF11, ARHGEF17, ARHGEF25, ASPNAT, ATN1, ATP1A3, ATP2A2, ATRN, ATXN7L3, BCL2L2, BOK,
BRSK1, CA11, CADM3, CALM3, CAMK2A, CAMKK2, CAMTA2, CD81, CDC42BPB, CENPB, CHD5, CHRM1, CLIP2, CLPTM1, CLSTN3, COBL, CPLX1, CPLX2, CSRP1, CTIF, CTSF, DAB2IP, DCTN1, DDN, DIRAS1,
DLG4, DNAJB2, DNAJC5, DNM1, DVL1, DYNC1H1, DYNLL2, EPAS1, EPB41L1, FAIM2, FAM163B, FAM168A, FAM168B, FBXL16, FBXL19, GABARAPL1, GABBR1, GAS7, GDI1, GIT1, GNB1, GNL1, GRIN1, GRINA, GSN,
HCN2, HPCA, INF2, IQSEC2, ITPK1, JCAD, KCNH3, KCNIP2, KCNIP3, KCNJ4, KCNJ9, KIF13A, KIF1C, KIF5A, KIFC3, KLC2, KLF9, LAMB2, LGI3, LMTK3, LRP1, LRP3, LYNX1, MAP1A, MAP3K10,
MAP4, MAP7D1, MAPK8IP1, MAPRE3, MEGF8, MFN2, MINK1, MPRIP, MRAS, MTSS2, MTURN, NACC2, NCDN, NCOR2, NCS1, NDRG2, NDRG4, NDST1, NFE2L1, NGEF, NPTXR, NRXN2, NUCB1, OGDH, PACSIN1,
PC, PDE2A, PDE4DIP, PDXK, PDZD4, PHLDB1, PHYHIP, PI4KA, PIP5K1C, PKD1, PLEKHM2, PLXND1, PNMA8B, PNPLA6, PPFIA3, PPP1R12C, PPP2R2C, PPP3R1, PRKACA, PRKAR1B, PTGDS, PTPA, RAB11FIP5, RAB6B, RAP1GAP,
RAPGEF3, RHOB, RHOBTB2, RPTOR, RUSC2, SASH1, SBF1, SCAF1, SEPTIN5, SH3PXD2A, SIRPA, SKI, SLC12A4, SLC17A7, SLC25A23, SLC4A2, SNCB, SNPH, SNTA1, SORBS1, SORT1, SPRYD3, SPTAN1, SPTBN1, SPTBN4,
ST6GALNAC6, SUPT6H, SYN1, SYN2, SYNPO, SYP, TAOK2, TBC1D9B, TEF, THRA, TLN2, TMEM63B, TNS1, TNS2, TOLLIP, TOM1L2, TP53INP2, TPPP, UPF1, WBP2, YWHAG, ZBTB47, ZC3H7B, ZCCHC24, ZNF358

Gene list: Cerebral palsy spastic hemiplegic
